MAPT (Homo sapiens): relations recorded in curated interaction databases (part 2 of 3)

MAPT interacts with GNPNAT1 (IntAct/BioGRID) [PMID 28514442, 33961781]; GOSR2 (IntAct) [PMID 35063084]; GOT1 (IntAct) [PMID 35063084]; GOT2 (IntAct) [PMID 35063084]; GPC2 (IntAct) [PMID 35063084]; GPD2 (IntAct) [PMID 35063084]; GPHN (IntAct) [PMID 35063084]; GPI (IntAct) [PMID 32812023, 35063084]; GPM6A (IntAct/BioGRID) [PMID 26402096, 33961781, 35063084]; GPM6B (IntAct) [PMID 35063084]; GPR37L1 (IntAct/BioGRID) [PMID 32357304]; GPRIN1 (IntAct) [PMID 35063084]; GPS1 (IntAct) [PMID 35063084]; GPSM1 (IntAct) [PMID 35063084]; GPX4 (IntAct) [PMID 35063084]; GRB2 (IntAct/BioGRID) [PMID 18467332, 35063084]; GRIP1 (IntAct) [PMID 35063084]; GSK3A (IntAct/BioGRID/HPRD) [PMID 7931292, 16446437, 17045592, 35063084]; GSK3B (BIND/IntAct/BioGRID/HPRD) [PMID 9546672, 9614189, 9735171, 9771888, 9832145, 10090741 and 23 more]; GSKIP (IntAct) [PMID 31640277]; GSN (IntAct) [PMID 26402096, 35063084]; GSPT1 (IntAct) [PMID 35063084]; GSPT2 (IntAct) [PMID 35063084]; GSTA3 (IntAct) [PMID 35063084]; GSTA5 (IntAct) [PMID 35063084].
MAPT interacts with GSTM1 (IntAct) [PMID 35063084]; GSTM3 (IntAct) [PMID 32812023]; GSTM5 (IntAct) [PMID 35063084]; GSTP1 (IntAct) [PMID 35063084]; GTF2B (IntAct) [PMID 35063084]; GTF2F2 (IntAct) [PMID 35063084]; GTF2I (IntAct) [PMID 35063084]; GTF3C5 (IntAct) [PMID 26269332]; GTPBP1 (BioGRID) [PMID 36634849]; GTPBP8 (IntAct) [PMID 26402096]; H1-0 (IntAct) [PMID 35063084]; H1-10 (IntAct/BioGRID) [PMID 26269332, 35063084]; H1-2 (IntAct) [PMID 35063084]; H1-3 (IntAct) [PMID 26269332]; H1-4 (IntAct) [PMID 26269332]; H1-5 (IntAct) [PMID 35063084]; H2AC12 (IntAct) [PMID 32812023]; H2AC14 (IntAct) [PMID 35063084]; H2AC20 (IntAct) [PMID 35063084]; H2AC4 (IntAct) [PMID 32812023]; H2AC8 (IntAct) [PMID 32812023]; H2AX (IntAct) [PMID 26269332]; H2AZ2 (IntAct) [PMID 35063084]; H2BC11 (IntAct) [PMID 26269332, 32812023]; H2BC12 (IntAct) [PMID 35063084].
MAPT interacts with H2BC14 (IntAct) [PMID 35063084]; H2BC21 (IntAct) [PMID 35063084]; H2BC26 (IntAct) [PMID 35063084]; H3-3A (IntAct) [PMID 26269332, 35063084]; H3-3B (IntAct) [PMID 26269332, 35063084]; H4C1 (IntAct) [PMID 35063084]; H4C11 (IntAct) [PMID 35063084]; H4C12 (IntAct) [PMID 35063084]; H4C13 (IntAct) [PMID 35063084]; H4C14 (IntAct) [PMID 35063084]; H4C15 (IntAct) [PMID 35063084]; H4C16 (IntAct) [PMID 35063084]; H4C2 (IntAct) [PMID 35063084]; H4C3 (IntAct) [PMID 35063084]; H4C4 (IntAct) [PMID 35063084]; H4C5 (IntAct) [PMID 35063084]; H4C6 (IntAct) [PMID 35063084]; H4C8 (IntAct) [PMID 35063084]; H4C9 (IntAct) [PMID 35063084]; HABP4 (IntAct) [PMID 35063084]; HACD3 (IntAct) [PMID 35063084]; HADHA (IntAct) [PMID 35063084]; HADHB (IntAct) [PMID 35063084]; HAGH (IntAct) [PMID 35063084]; HAPLN1 (IntAct) [PMID 26402096].
MAPT interacts with HARS1 (IntAct) [PMID 26269332]; HAUS1 (IntAct) [PMID 26269332]; HAX1 (IntAct/BioGRID) [PMID 26186194, 28514442, 33961781]; HBA1 (IntAct) [PMID 35063084]; HBA2 (IntAct) [PMID 35063084]; HBB (IntAct) [PMID 35063084]; HDAC3 (BioGRID) [PMID 33139698]; HDAC6 (BioGRID) [PMID 18636984, 23962722, 28540657, 33139698, 33237772]; HDGF (IntAct) [PMID 35063084]; HDGFL3 (IntAct) [PMID 35063084]; HDHD2 (IntAct) [PMID 35063084]; HDLBP (IntAct) [PMID 35063084]; HDX (IntAct) [PMID 35063084]; HECTD1 (IntAct) [PMID 26269332]; HEPACAM (IntAct) [PMID 35063084]; HGS (IntAct/BioGRID) [PMID 30166454, 35063084]; HIBADH (IntAct) [PMID 35063084]; HINT1 (IntAct) [PMID 35063084]; HINT3 (IntAct) [PMID 35063084]; HIP1 (IntAct) [PMID 26269332, 35063084]; HK1 (IntAct) [PMID 35063084]; HMGA1 (IntAct) [PMID 35063084]; HMGA2 (IntAct) [PMID 35063084]; HMGB1 (IntAct) [PMID 35063084]; HMGB2 (IntAct) [PMID 26269332].
MAPT interacts with HMGB3 (IntAct) [PMID 26269332, 35063084]; HMGCS1 (IntAct) [PMID 35063084]; HMGN1 (IntAct) [PMID 35063084]; HMGN2 (IntAct) [PMID 26269332, 35063084]; HMGN4 (IntAct) [PMID 35063084]; HNRNPA0 (IntAct) [PMID 26269332, 35063084]; HNRNPA1 (IntAct) [PMID 32812023, 35063084]; HNRNPA2B1 (IntAct) [PMID 26269332, 32812023, 35063084]; HNRNPA3 (IntAct) [PMID 26269332, 35063084]; HNRNPAB (IntAct/BioGRID) [PMID 26269332]; HNRNPC (IntAct/BioGRID) [PMID 26269332, 34965173, 35063084]; HNRNPD (IntAct/BioGRID) [PMID 26269332, 30021884, 35063084]; HNRNPDL (IntAct) [PMID 26269332, 35063084]; HNRNPF (IntAct) [PMID 35063084]; HNRNPH1 (IntAct/BioGRID) [PMID 26269332, 26760575, 35063084]; HNRNPH2 (IntAct) [PMID 26269332, 35063084]; HNRNPH3 (IntAct) [PMID 35063084]; HNRNPK (IntAct) [PMID 26269332, 32812023, 35063084]; HNRNPL (IntAct/BioGRID) [PMID 26269332, 28611215, 35063084]; HNRNPM (IntAct) [PMID 26269332, 35063084]; HNRNPR (IntAct/BioGRID) [PMID 26269332, 30021884, 35063084]; HNRNPU (IntAct) [PMID 26269332, 35063084]; HNRNPUL1 (IntAct/BioGRID) [PMID 26269332, 35063084]; HNRNPUL2 (IntAct) [PMID 35063084]; HOMER1 (IntAct) [PMID 35063084].
MAPT interacts with HOOK3 (BioGRID) [PMID 25799409]; HP (IntAct) [PMID 26402096]; HP1BP3 (IntAct) [PMID 35063084]; HPCAL1 (IntAct) [PMID 35063084]; HPRT1 (IntAct) [PMID 35063084]; HRAS (IntAct) [PMID 35063084]; HRNR (IntAct) [PMID 35063084]; HSD17B10 (IntAct) [PMID 35063084]; HSD17B12 (IntAct) [PMID 35063084]; HSD17B4 (IntAct) [PMID 35063084]; HSDL1 (IntAct) [PMID 35063084]; HSP90AA1 (IntAct/BioGRID) [PMID 20071522, 25864199, 26269332, 27254664, 27495389, 30382094 and 2 more]; HSP90AB1 (IntAct) [PMID 24581495, 26269332, 30382094, 35063084]; HSP90AB2P (IntAct) [PMID 35063084]; HSP90AB4P (IntAct) [PMID 26269332]; HSP90B1 (IntAct) [PMID 32812023, 35063084]; HSPA12A (IntAct) [PMID 32812023, 35063084]; HSPA12B (IntAct) [PMID 35063084]; HSPA1A (IntAct/BioGRID) [PMID 21985244, 23271055, 23554879, 29764935, 33961781]; HSPA1B (IntAct/BioGRID) [PMID 21985244, 23271055, 23554879, 33961781]; HSPA1L (IntAct) [PMID 26269332]; HSPA2 (IntAct) [PMID 26269332]; HSPA4 (IntAct/BioGRID) [PMID 14962978, 18500754, 21985244, 22343013, 23271055, 29274099 and 3 more]; HSPA4L (IntAct) [PMID 35063084]; HSPA5 (IntAct/BioGRID) [PMID 22460328, 26269332, 32812023, 35063084].
MAPT interacts with HSPA6 (IntAct) [PMID 35063084]; HSPA7 (BioGRID) [PMID 23271055, 23554879, 33961781]; HSPA8 (IntAct/BioGRID/HPRD) [PMID 14612456, 17954934, 18500754, 19654187, 25864199, 26269332 and 6 more]; HSPA9 (IntAct) [PMID 26269332, 35063084]; HSPB1 (IntAct/BioGRID) [PMID 30385828, 35063084]; HSPD1 (IntAct) [PMID 26269332, 35063084]; HSPE1 (IntAct) [PMID 35063084]; HSPH1 (IntAct) [PMID 26402096, 35063084]; HTATSF1 (IntAct) [PMID 35063084]; HTRA1 (IntAct/DIP/BioGRID) [PMID 22535953, 26436840, 35063084]; HYOU1 (IntAct) [PMID 35063084]; IDH1 (IntAct) [PMID 35063084]; IDH2 (IntAct) [PMID 32812023, 35063084]; IDH3A (IntAct) [PMID 35063084]; IDH3B (IntAct) [PMID 35063084]; IER5L (IntAct) [PMID 35063084]; IGBP1 (IntAct) [PMID 26269332]; IGF2BP1 (IntAct) [PMID 35063084]; IGF2BP3 (IntAct) [PMID 26269332]; IGHG2 (IntAct) [PMID 35063084]; IGHMBP2 (IntAct) [PMID 35063084]; IGKC (IntAct) [PMID 26402096]; IGKV2-29 (IntAct) [PMID 35063084]; IGSF8 (IntAct) [PMID 32812023]; ILF2 (IntAct/BioGRID) [PMID 35063084, 36634849].
MAPT interacts with ILF3 (IntAct) [PMID 26269332, 35063084]; IMMT (IntAct) [PMID 35063084]; IMPDH2 (IntAct) [PMID 35063084]; INA (IntAct) [PMID 35063084]; IPO5 (IntAct/BioGRID) [PMID 35063084, 36634849]; IPO7 (IntAct) [PMID 35063084]; IPO9 (IntAct) [PMID 35063084]; IRF7 (IntAct) [PMID 26402096]; IRGQ (IntAct) [PMID 35063084]; ISLR2 (IntAct) [PMID 35063084]; ISYNA1 (IntAct) [PMID 35063084]; ITGB1 (IntAct) [PMID 35063084]; ITIH2 (IntAct) [PMID 26402096, 32812023, 35063084]; ITIH3 (IntAct) [PMID 26402096]; ITIH4 (IntAct) [PMID 26402096]; IVNS1ABP (IntAct) [PMID 35063084]; JADE1 (BioGRID) [PMID 34719765]; JAK1 (IntAct) [PMID 35063084]; JAKMIP1 (IntAct) [PMID 35063084]; JAM3 (IntAct) [PMID 35063084]; JPT1 (IntAct) [PMID 35063084]; JUP (IntAct/BioGRID) [PMID 35063084, 36634849]; KATNA1 (IntAct/BioGRID) [PMID 26496610, 35063084]; KATNAL2 (IntAct) [PMID 35063084]; KBTBD4 (BioGRID) [PMID 33417871].
MAPT interacts with KCNAB2 (IntAct) [PMID 32812023]; KCTD12 (IntAct) [PMID 35063084]; KDELR1 (IntAct) [PMID 35063084]; KDM1A (IntAct/BioGRID) [PMID 26269332, 36634849]; KDM3B (IntAct) [PMID 26269332]; KDM6A (IntAct) [PMID 35063084]; KHDRBS1 (IntAct) [PMID 26269332, 35063084]; KHSRP (IntAct) [PMID 26269332, 35063084]; KIAA0513 (IntAct) [PMID 35063084]; KIAA1143 (IntAct/BioGRID) [PMID 26269332]; KIF1A (IntAct) [PMID 35063084]; KIF1C (IntAct) [PMID 26402096]; KIF21A (IntAct) [PMID 35063084]; KIF21B (IntAct) [PMID 35063084]; KIF2A (IntAct) [PMID 26269332, 35063084]; KIF3A (IntAct) [PMID 35063084]; KIF3B (IntAct) [PMID 35063084]; KIF5A (IntAct) [PMID 32812023]; KIF5B (IntAct) [PMID 35063084]; KIF5C (IntAct) [PMID 35063084]; KIFC1 (IntAct) [PMID 26269332]; KIT (IntAct) [PMID 35063084]; KLC1 (IntAct) [PMID 26269332, 35063084]; KLC2 (IntAct) [PMID 35063084]; KLC4 (IntAct) [PMID 35063084].
MAPT interacts with KNG1 (IntAct) [PMID 35063084]; KPLCE (IntAct) [PMID 35063084]; KPNA1 (BioGRID) [PMID 36634849]; KPNA2 (IntAct) [PMID 26269332]; KPNA3 (IntAct) [PMID 35063084]; KPNA4 (BioGRID) [PMID 36634849]; KPNA5 (BioGRID) [PMID 36634849]; KPNA6 (IntAct) [PMID 35063084]; KPNB1 (IntAct) [PMID 26269332, 35063084]; KPRP (IntAct) [PMID 35063084]; KRAS (IntAct) [PMID 35063084]; KRT1 (IntAct) [PMID 35063084]; KRT10 (IntAct) [PMID 35063084]; KRT14 (IntAct) [PMID 35063084]; KRT16 (IntAct) [PMID 35063084]; KRT17 (IntAct) [PMID 35063084]; KRT2 (IntAct) [PMID 35063084]; KRT5 (IntAct) [PMID 35063084]; KRT6A (IntAct) [PMID 35063084]; KRT9 (IntAct) [PMID 35063084]; KTN1 (BioGRID) [PMID 36634849]; L1CAM (IntAct) [PMID 35063084]; LAMA1 (IntAct) [PMID 35063084]; LAMP1 (IntAct) [PMID 35063084]; LAMTOR5 (IntAct) [PMID 35063084].
MAPT interacts with LANCL1 (IntAct) [PMID 26402096, 32812023, 35063084]; LANCL2 (IntAct) [PMID 32812023, 35063084]; LAP3 (IntAct) [PMID 35063084]; LARP1 (IntAct) [PMID 35063084]; LASP1 (IntAct) [PMID 35063084]; LCK (BioGRID) [PMID 9763511, 21269457]; LDHA (IntAct) [PMID 26269332, 35063084]; LDHB (IntAct) [PMID 35063084]; LETM1 (IntAct) [PMID 35063084]; LGALS1 (IntAct) [PMID 35063084]; LGALS14 (IntAct) [PMID 32814053]; LGMN (BioGRID) [PMID 25326800, 28826672]; LIG3 (IntAct/BioGRID) [PMID 19014373]; LIMA1 (IntAct) [PMID 35063084]; LIMS1 (BioGRID) [PMID 23554879]; LIN7A (IntAct) [PMID 35063084]; LIN7C (IntAct) [PMID 35063084]; LINC00523 (IntAct) [PMID 35063084]; LINGO1 (IntAct) [PMID 35063084]; LIX1L (IntAct) [PMID 26269332]; LLGL1 (IntAct) [PMID 26402096, 35063084]; LMNA (IntAct) [PMID 35063084]; LMNB2 (IntAct) [PMID 35063084]; LNPK (IntAct) [PMID 35063084]; LONP1 (IntAct) [PMID 35063084].
MAPT interacts with LPCAT1 (IntAct) [PMID 35063084]; LRCH3 (IntAct) [PMID 35063084]; LRFN4 (IntAct) [PMID 26402096]; LRPAP1 (IntAct/BioGRID) [PMID 35063084, 35831314]; LRPPRC (IntAct) [PMID 35063084]; LRRC47 (IntAct) [PMID 26269332, 35063084]; LRRC59 (IntAct) [PMID 35063084]; LRRFIP1 (IntAct) [PMID 26269332, 35063084]; LRRFIP2 (IntAct) [PMID 35063084]; LRRK2 (IntAct/BioGRID) [PMID 22303461, 24113872, 24165324, 26268594]; LSAMP (IntAct) [PMID 32812023, 35063084]; LSM12 (IntAct) [PMID 26269332, 35063084]; LSM14A (IntAct) [PMID 35063084]; LSM14B (IntAct) [PMID 26269332, 35063084]; LSM3 (IntAct) [PMID 35063084]; LSM4 (IntAct) [PMID 35063084]; LTBP1 (IntAct) [PMID 35063084]; LTF (IntAct) [PMID 35063084]; LUC7L (IntAct) [PMID 35063084]; LUC7L2 (IntAct) [PMID 35063084]; LUC7L3 (IntAct) [PMID 35063084]; LY6H (IntAct) [PMID 35063084]; LZTFL1 (IntAct) [PMID 26269332]; MACROD2 (IntAct) [PMID 35063084]; MACROH2A1 (IntAct) [PMID 35063084].
MAPT interacts with MACROH2A2 (IntAct) [PMID 35063084]; MAD1L1 (IntAct) [PMID 26269332]; MAGEA4 (IntAct) [PMID 35063084]; MAGED2 (IntAct) [PMID 26269332, 35063084]; MAGI1 (IntAct) [PMID 35063084]; MANF (IntAct) [PMID 35063084]; MAOA (IntAct) [PMID 35063084]; MAOB (IntAct) [PMID 35063084]; MAP1A (IntAct) [PMID 35063084]; MAP1B (IntAct/BioGRID) [PMID 26269332, 32812023, 35063084, 36634849]; MAP1LC3A (IntAct) [PMID 35063084]; MAP1LC3B (IntAct/BioGRID) [PMID 35063084, 35831314]; MAP1S (BioGRID) [PMID 36634849]; MAP2 (IntAct/BioGRID) [PMID 8990203, 26269332, 32812023, 35063084, 36634849]; MAP2K2 (IntAct) [PMID 35063084]; MAP2K7 (BioGRID) [PMID 9614189]; MAP3K5 (IntAct) [PMID 26402096]; MAP3K7 (IntAct) [PMID 35063084]; MAP4 (IntAct/BioGRID) [PMID 26269332, 32812023, 35063084, 36634849]; MAP4K4 (IntAct) [PMID 35063084]; MAP6 (IntAct) [PMID 35063084]; MAP7 (IntAct) [PMID 35063084]; MAP7D1 (IntAct/BioGRID) [PMID 26269332, 35063084]; MAP7D2 (IntAct) [PMID 26269332, 35063084]; MAPK1 (IntAct/BioGRID/HPRD) [PMID 9614189, 10762698, 35063084].
MAPT interacts with MAPK10 (BioGRID) [PMID 15228592]; MAPK11 (BioGRID) [PMID 9199504, 15632108]; MAPK12 (BioGRID/HPRD) [PMID 9832145, 15632108]; MAPK13 (BioGRID) [PMID 9199504, 15632108]; MAPK14 (BioGRID) [PMID 15632108]; MAPK3 (BioGRID) [PMID 9614189, 10090741]; MAPK8 (BioGRID) [PMID 9199504, 15228592]; MAPK8IP1 (BioGRID) [PMID 19491104]; MAPK9 (BioGRID) [PMID 15228592, 17906291]; MAPKAPK5 (IntAct) [PMID 35063084]; MAPRE1 (IntAct/BioGRID) [PMID 26269332, 30668577, 34079125, 35063084, 36634849]; MAPRE2 (IntAct) [PMID 35063084]; MAPRE3 (IntAct/BioGRID) [PMID 30668577, 34079125, 35063084]; MARCHF7 (BioGRID) [PMID 24905733]; MARCKS (IntAct) [PMID 26269332, 35063084]; MARCKSL1 (IntAct) [PMID 26269332, 35063084]; MARK1 (IntAct/BioGRID/HPRD) [PMID 8631898, 9614189, 9771888, 10090741, 21985311, 23666762 and 1 more]; MARK2 (IntAct/BioGRID) [PMID 23001711, 23666762, 24251416, 26269332, 35063084]; MARK3 (IntAct/BioGRID) [PMID 23666762, 35063084]; MARK4 (IntAct/BioGRID) [PMID 14594945, 23666762]; MARS1 (IntAct) [PMID 35063084]; MARS2 (BioGRID) [PMID 36634849]; MASP1 (BioGRID) [PMID 8990203]; MAT2A (IntAct) [PMID 35063084]; MATR3 (IntAct) [PMID 26269332, 35063084].
MAPT interacts with MBLAC2 (IntAct) [PMID 35063084]; MBP (IntAct) [PMID 35063084]; MCCC2 (IntAct) [PMID 35063084]; MCRIP1 (IntAct) [PMID 35063084]; MCTP1 (IntAct) [PMID 35063084]; MCTS1 (IntAct) [PMID 35063084]; MDH1 (IntAct) [PMID 35063084]; MDH2 (IntAct) [PMID 35063084]; MDN1 (IntAct) [PMID 26402096]; ME1 (IntAct) [PMID 35063084]; ME2 (IntAct) [PMID 35063084]; MELK (BioGRID) [PMID 21985311]; MESD (IntAct) [PMID 35063084]; MEST (IntAct) [PMID 35063084]; METAP2 (IntAct/BioGRID) [PMID 26269332]; MEX3A (IntAct) [PMID 26269332]; MFAP1 (IntAct) [PMID 35063084]; MGST1 (IntAct) [PMID 35063084]; MGST3 (IntAct) [PMID 35063084]; MIF (IntAct) [PMID 35063084]; MLEC (IntAct) [PMID 35063084]; MLH1 (IntAct) [PMID 26269332]; MLLT11 (IntAct) [PMID 35063084]; MMP10 (IntAct) [PMID 26402096]; MND1 (BioGRID) [PMID 33961781].
MAPT interacts with MOB2 (IntAct) [PMID 35063084]; MORF4L1 (IntAct) [PMID 35063084]; MORF4L2 (IntAct) [PMID 35063084]; MPC2 (IntAct) [PMID 35063084]; MPP2 (IntAct) [PMID 35063084]; MPRIP (IntAct) [PMID 35063084]; MPST (IntAct) [PMID 26269332]; MPZL1 (IntAct) [PMID 35063084]; MRPL14 (IntAct) [PMID 35063084]; MRPL16 (IntAct) [PMID 35063084]; MRPL33 (IntAct) [PMID 35063084]; MRPL34 (IntAct) [PMID 35063084]; MRPL40 (IntAct) [PMID 35063084]; MRPL46 (IntAct) [PMID 35063084]; MRPL48 (IntAct) [PMID 35063084]; MRPL55 (IntAct) [PMID 35063084]; MRPL9 (IntAct) [PMID 35063084]; MRPS27 (BioGRID) [PMID 36634849]; MRPS6 (IntAct) [PMID 35063084]; MSH2 (BioGRID) [PMID 35831314]; MSI1 (IntAct) [PMID 30367664]; MSI2 (IntAct) [PMID 30367664, 35063084]; MSN (IntAct/BioGRID) [PMID 35063084, 36634849]; MT-ATP6 (IntAct) [PMID 35063084]; MT-CO1 (IntAct) [PMID 35063084].
MAPT interacts with MT-CO2 (IntAct) [PMID 35063084]; MT1E (IntAct) [PMID 35063084]; MT1F (IntAct) [PMID 35063084]; MTCH2 (IntAct) [PMID 35063084]; MTCL3 (IntAct) [PMID 35063084]; MTHFD1 (IntAct/BioGRID) [PMID 26269332]; MTIF3 (IntAct) [PMID 35063084]; MTMR1 (IntAct) [PMID 35063084]; MTMR14 (IntAct) [PMID 35063084]; MTPN (IntAct) [PMID 35063084]; MXRA7 (IntAct) [PMID 35063084]; MYC (BIND) [PMID 12808131]; MYCBP (IntAct) [PMID 26269332]; MYEF2 (IntAct) [PMID 35063084]; MYH10 (IntAct) [PMID 35063084]; MYH14 (IntAct) [PMID 35063084]; MYH2 (IntAct) [PMID 35063084]; MYH7B (IntAct) [PMID 32812023]; MYH9 (IntAct) [PMID 35063084]; MYL1 (IntAct) [PMID 35063084]; MYL12A (IntAct) [PMID 35063084]; MYL6 (IntAct) [PMID 35063084]; MYL6B (IntAct) [PMID 26269332]; MYO18A (IntAct) [PMID 35063084]; MYO1B (IntAct) [PMID 35063084].
MAPT interacts with MYO1C (IntAct) [PMID 35063084]; MYO1D (IntAct) [PMID 35063084]; MYO5A (IntAct) [PMID 35063084]; MYO5C (IntAct) [PMID 35063084]; MYO6 (IntAct) [PMID 35063084]; MZT2B (IntAct) [PMID 26269332]; NAA15 (IntAct) [PMID 35063084]; NACA (IntAct) [PMID 35063084]; NANS (IntAct/BioGRID) [PMID 35063084, 36634849]; NAP1L1 (IntAct/BioGRID) [PMID 35063084, 36634849]; NAP1L4 (IntAct) [PMID 26269332, 35063084]; NAPA (IntAct) [PMID 35063084]; NAPB (IntAct) [PMID 32812023, 35063084]; NAPG (IntAct) [PMID 35063084]; NAPRT (BioGRID) [PMID 36634849]; NARS1 (IntAct) [PMID 26269332, 35063084]; NCAM1 (IntAct) [PMID 35063084]; NCAM2 (IntAct) [PMID 35063084]; NCAN (IntAct) [PMID 26402096]; NCDN (IntAct) [PMID 35063084]; NCKAP1 (IntAct) [PMID 35063084]; NCL (IntAct/BioGRID) [PMID 26269332, 32812023, 35063084, 36634849]; NCOA5 (IntAct) [PMID 35063084]; NCS1 (IntAct) [PMID 35063084]; NDFIP1 (IntAct) [PMID 35063084].
MAPT interacts with NDRG2 (IntAct) [PMID 26402096, 35063084]; NDRG4 (IntAct) [PMID 35063084]; NDUFA10 (IntAct) [PMID 35063084]; NDUFA13 (IntAct) [PMID 35063084]; NDUFA4 (IntAct) [PMID 35063084]; NDUFA5 (IntAct) [PMID 35063084]; NDUFA8 (IntAct) [PMID 35063084]; NDUFA9 (IntAct) [PMID 35063084]; NDUFAB1 (IntAct) [PMID 35063084]; NDUFB10 (IntAct) [PMID 32812023, 35063084]; NDUFB3 (IntAct) [PMID 35063084]; NDUFB8 (IntAct) [PMID 35063084]; NDUFB9 (IntAct) [PMID 35063084]; NDUFS1 (IntAct) [PMID 35063084]; NDUFS3 (IntAct) [PMID 35063084]; NDUFS4 (IntAct) [PMID 35063084]; NDUFS5 (IntAct) [PMID 35063084]; NDUFS8 (BioGRID) [PMID 36634849]; NDUFV1 (IntAct) [PMID 32812023]; NEBL (IntAct) [PMID 35063084]; NECAP1 (IntAct) [PMID 35063084]; NECTIN1 (IntAct) [PMID 35063084]; NEDD4L (IntAct) [PMID 35063084]; NEDD8 (IntAct) [PMID 35063084]; NEFH (HPRD) [PMID 10762698].
MAPT interacts with NEFL (IntAct) [PMID 35063084]; NEFM (IntAct/HPRD) [PMID 10762698, 35063084]; NEGR1 (IntAct) [PMID 35063084]; NELFA (IntAct) [PMID 26269332]; NEO1 (IntAct) [PMID 35063084]; NEURL4 (IntAct) [PMID 35063084]; NF2 (IntAct) [PMID 35063084]; NFASC (IntAct) [PMID 35063084]; NID1 (IntAct) [PMID 35063084]; NIPSNAP1 (IntAct) [PMID 35063084]; NIPSNAP2 (IntAct) [PMID 35063084]; NIPSNAP3A (IntAct) [PMID 35063084]; NLGN4Y (IntAct) [PMID 35063084]; NLN (IntAct) [PMID 35063084]; NME1 (IntAct) [PMID 35063084]; NME2 (IntAct/BioGRID) [PMID 28514442, 33961781, 35063084]; NMNAT2 (BioGRID) [PMID 27254664]; NMT1 (IntAct/BioGRID) [PMID 26269332]; NNT (IntAct) [PMID 35063084]; NOLC1 (IntAct) [PMID 26269332]; NONO (IntAct) [PMID 26269332, 35063084]; NOVA1 (IntAct) [PMID 35063084]; NOVA2 (IntAct) [PMID 35063084]; NPEPL1 (BioGRID) [PMID 35831314]; NPEPPS (IntAct/BioGRID) [PMID 17154549, 35063084].
MAPT interacts with NPM1 (IntAct) [PMID 26269332, 35063084]; NPTN (IntAct) [PMID 35063084]; NPTX1 (IntAct/BioGRID) [PMID 32357304]; NQO1 (IntAct) [PMID 35063084]; NRBP1 (IntAct) [PMID 35063084]; NRCAM (IntAct) [PMID 35063084]; NRXN1 (IntAct) [PMID 35063084]; NRXN2 (IntAct) [PMID 35063084]; NSF (IntAct) [PMID 26269332, 32812023, 35063084]; NSFL1C (IntAct) [PMID 35063084]; NSUN2 (IntAct/BioGRID) [PMID 26269332]; NT5C2 (IntAct) [PMID 35063084]; NT5DC2 (BioGRID) [PMID 36634849]; NTM (IntAct) [PMID 35063084]; NUB1 (BioGRID) [PMID 22965877]; NUCB1 (IntAct) [PMID 35063084]; NUCKS1 (IntAct) [PMID 35063084]; NUDC (IntAct/BioGRID) [PMID 26269332, 35063084]; NUDT21 (IntAct) [PMID 35063084]; NUDT3 (IntAct) [PMID 35063084]; NUFIP1 (IntAct/BioGRID) [PMID 26186194, 28514442, 33961781]; NUFIP2 (IntAct) [PMID 35063084]; NUMB (IntAct) [PMID 35063084]; NUP50 (IntAct) [PMID 26269332]; NUTF2 (IntAct) [PMID 35063084].
MAPT interacts with OAT (IntAct) [PMID 35063084]; OCIAD1 (IntAct) [PMID 35063084]; OCIAD2 (IntAct) [PMID 35063084]; ODR4 (IntAct) [PMID 35063084]; OGA (IntAct) [PMID 35063084]; OGT (BioGRID/HPRD) [PMID 12911634, 16434389]; OLA1 (IntAct) [PMID 35063084]; OMG (IntAct) [PMID 26402096]; OPA1 (IntAct) [PMID 35063084]; OPLAH (IntAct) [PMID 35063084]; OPTN (IntAct) [PMID 35063084]; OSTC (IntAct) [PMID 35063084]; OTUB1 (IntAct/BioGRID) [PMID 28083634, 35063084]; OTUD6B (IntAct) [PMID 35063084]; OXCT1 (IntAct) [PMID 32812023, 35063084]; OXSR1 (IntAct) [PMID 35063084]; P4HB (IntAct) [PMID 24098548, 32812023, 35063084]; PA2G4 (IntAct/BioGRID) [PMID 26269332, 35063084]; PABPC1 (IntAct/BioGRID) [PMID 26269332, 35063084]; PABPC4 (IntAct) [PMID 26269332, 35063084]; PACS1 (IntAct) [PMID 35063084]; PACSIN1 (BioGRID) [PMID 23035120]; PACSIN2 (IntAct) [PMID 35063084]; PAFAH1B1 (IntAct) [PMID 35063084]; PAFAH1B2 (IntAct) [PMID 35063084].
MAPT interacts with PAFAH1B3 (IntAct) [PMID 35063084]; PAICS (IntAct) [PMID 35063084]; PAK2 (IntAct) [PMID 26269332, 35063084]; PAK3 (IntAct) [PMID 35063084]; PALM (IntAct) [PMID 35063084]; PALM2AKAP2 (IntAct) [PMID 35063084]; PANK4 (IntAct) [PMID 35063084]; PARK7 (IntAct/BioGRID) [PMID 35063084, 36634849]; PARP1 (IntAct) [PMID 35063084]; PASK (IntAct) [PMID 21418524]; PAX6 (IntAct) [PMID 31413325]; PBDC1 (IntAct) [PMID 26269332, 35063084]; PBRM1 (BioGRID) [PMID 36634849]; PC (IntAct) [PMID 35063084]; PCBP1 (IntAct) [PMID 26269332, 35063084]; PCBP2 (IntAct) [PMID 35063084]; PCDH1 (IntAct) [PMID 35063084]; PCDH10 (IntAct) [PMID 35063084]; PCDH7 (IntAct) [PMID 35063084]; PCDH9 (IntAct) [PMID 35063084]; PCDHGB5 (IntAct) [PMID 35063084]; PCMT1 (IntAct) [PMID 35063084]; PCNA (IntAct) [PMID 26030842]; PCP4 (IntAct) [PMID 35063084]; PCYOX1 (IntAct) [PMID 35063084].
MAPT interacts with PDAP1 (IntAct/BioGRID) [PMID 26269332, 35063084]; PDCD5 (IntAct) [PMID 35063084]; PDCD6 (IntAct) [PMID 35063084]; PDE12 (BioGRID) [PMID 36634849]; PDGFA (IntAct) [PMID 35063084]; PDHA1 (IntAct) [PMID 35063084]; PDHB (IntAct) [PMID 32812023, 35063084]; PDIA2 (BioGRID) [PMID 24098548]; PDIA3 (IntAct) [PMID 32812023, 35063084]; PDIA6 (IntAct) [PMID 35063084]; PDLIM4 (IntAct) [PMID 35063084]; PDXK (IntAct) [PMID 35063084]; PDXP (IntAct) [PMID 35063084]; PEA15 (IntAct) [PMID 35063084]; PEBP1 (IntAct) [PMID 35063084]; PEG10 (BioGRID) [PMID 23666762]; PELO (IntAct) [PMID 35063084]; PEPD (IntAct) [PMID 35063084]; PFDN1 (IntAct) [PMID 35063084]; PFDN2 (IntAct) [PMID 35063084]; PFDN5 (IntAct) [PMID 35063084]; PFDN6 (IntAct) [PMID 26269332, 35063084]; PFKFB2 (IntAct) [PMID 35063084]; PFKFB3 (IntAct) [PMID 35063084]; PFKL (IntAct) [PMID 35063084].
MAPT interacts with PFKM (IntAct) [PMID 26402096, 35063084]; PFKP (IntAct) [PMID 32812023, 35063084]; PFN1 (IntAct) [PMID 35063084]; PFN2 (IntAct) [PMID 35063084]; PGAM1 (IntAct) [PMID 32812023, 35063084]; PGD (IntAct) [PMID 35063084]; PGK1 (IntAct) [PMID 35063084]; PGM1 (IntAct) [PMID 35063084]; PGM2L1 (IntAct) [PMID 35063084]; PGM3 (IntAct) [PMID 35063084]; PGPEP1 (IntAct) [PMID 35063084]; PGRMC1 (IntAct) [PMID 35063084]; PGRMC2 (IntAct) [PMID 35063084]; PHB1 (IntAct) [PMID 35063084]; PHB2 (IntAct) [PMID 35063084]; PHGDH (IntAct) [PMID 26269332, 35063084]; PHKG1 (HPRD) [PMID 10737616]; PHPT1 (IntAct) [PMID 35063084]; PHYHIPL (IntAct) [PMID 35063084]; PIAS4 (IntAct) [PMID 35063084]; PIK3CA (IntAct) [PMID 35063084]; PIK3R1 (BioGRID) [PMID 18467332, 19681044]; PIN1 (IntAct/BioGRID/HPRD) [PMID 10391244, 16365047, 22235112, 32812023, 35063084]; PIN1P1 (IntAct) [PMID 16024016]; PIN4 (IntAct) [PMID 35063084].
MAPT interacts with PIP4K2A (IntAct) [PMID 32812023, 35063084]; PIP4K2B (IntAct) [PMID 32812023, 35063084]; PIP4P2 (IntAct) [PMID 35063084]; PIP5K1A (IntAct) [PMID 35063084]; PIP5K1C (IntAct) [PMID 35063084]; PIPSL (IntAct) [PMID 35063084]; PITHD1 (IntAct) [PMID 35063084]; PITPNA (IntAct) [PMID 35063084]; PITPNM1 (IntAct) [PMID 35063084]; PKM (IntAct) [PMID 35063084]; PKN1 (BioGRID/HPRD) [PMID 9546672, 11104762]; PKN3 (IntAct) [PMID 26402096]; PLCB1 (IntAct) [PMID 35063084]; PLCB4 (IntAct) [PMID 35063084]; PLCD1 (IntAct) [PMID 35063084]; PLCG1 (BioGRID) [PMID 9592050, 18467332]; PLCG2 (BioGRID) [PMID 9592050]; PLD3 (IntAct) [PMID 35063084]; PLEC (IntAct) [PMID 26269332, 35063084]; PLEKHA7 (IntAct) [PMID 35063084]; PLP1 (IntAct/BioGRID) [PMID 26402096, 29382714, 35063084]; PLPP3 (IntAct) [PMID 35063084]; PLPPR3 (IntAct) [PMID 35063084]; PLXNA1 (IntAct) [PMID 35063084]; PLXNA4 (IntAct) [PMID 35063084].
MAPT interacts with PLXNC1 (IntAct) [PMID 35063084]; PMM2 (IntAct) [PMID 35063084]; PMVK (BioGRID) [PMID 36634849]; PNKP (BioGRID) [PMID 36634849]; PNP (IntAct) [PMID 35063084]; PNPLA8 (BioGRID) [PMID 36634849]; POLA2 (IntAct) [PMID 26269332]; POLDIP3 (IntAct) [PMID 35063084]; POLR2B (IntAct) [PMID 26269332]; POLR2E (IntAct) [PMID 26269332]; POR (IntAct) [PMID 35063084]; POTEF (IntAct) [PMID 26269332]; POTEKP (IntAct) [PMID 26269332]; PPA1 (IntAct) [PMID 35063084]; PPFIA2 (IntAct) [PMID 35063084]; PPFIA3 (IntAct) [PMID 35063084]; PPIA (IntAct) [PMID 35063084]; PPIB (IntAct) [PMID 26269332, 32812023, 35063084]; PPID (BioGRID) [PMID 21958963]; PPIL1 (IntAct) [PMID 35063084]; PPIP5K2 (IntAct) [PMID 35063084]; PPM1A (IntAct) [PMID 26269332, 35063084]; PPM1B (IntAct) [PMID 35063084]; PPM1E (IntAct) [PMID 35063084]; PPM1G (IntAct) [PMID 26269332].
MAPT interacts with PPP1CA (IntAct/BioGRID) [PMID 16262633, 21489990, 35063084]; PPP1CB (IntAct/BioGRID) [PMID 16262633, 35063084]; PPP1CC (IntAct/BioGRID) [PMID 16262633, 35063084]; PPP1R12A (IntAct) [PMID 35063084]; PPP1R21 (IntAct) [PMID 35063084]; PPP1R2B (IntAct) [PMID 35063084]; PPP1R3D (IntAct) [PMID 35063084]; PPP1R9B (IntAct) [PMID 35063084]; PPP2CA (IntAct/BioGRID) [PMID 7616230, 11032905, 11463346, 16262633, 35063084]; PPP2CB (BioGRID/HPRD) [PMID 1330687, 7616230, 16262633]; PPP2R1A (IntAct) [PMID 26269332, 32812023, 35063084]; PPP2R2A (IntAct) [PMID 35063084]; PPP2R2B (BioGRID) [PMID 36634849]; PPP2R5A (HPRD) [PMID 12435421]; PPP2R5D (IntAct) [PMID 35063084]; PPP2R5E (IntAct) [PMID 35063084]; PPP3CA (IntAct) [PMID 35063084]; PPP3CB (IntAct) [PMID 35063084]; PPP3R1 (IntAct) [PMID 35063084]; PPP5C (IntAct/BioGRID/HPRD) [PMID 12435421, 15546861, 16262633, 35063084]; PRAF2 (IntAct) [PMID 35063084]; PRDX1 (IntAct) [PMID 26269332, 35063084]; PRDX2 (IntAct) [PMID 35063084]; PRDX3 (IntAct) [PMID 35063084]; PRDX4 (IntAct) [PMID 35063084].
MAPT interacts with PRDX5 (IntAct) [PMID 32812023, 35063084]; PRDX6 (IntAct/BioGRID) [PMID 32812023, 35063084, 36634849]; PREP (IntAct) [PMID 35063084]; PRKACA (IntAct/BioGRID) [PMID 9546672, 9771888, 10090741, 10840038, 12435421, 17045592 and 4 more]; PRKACB (IntAct) [PMID 35063084]; PRKACG (IntAct) [PMID 35063084]; PRKAR1A (IntAct) [PMID 35063084]; PRKAR2A (IntAct/BioGRID) [PMID 31640277, 35063084, 36634849]; PRKAR2B (IntAct/BioGRID) [PMID 35063084, 36634849]; PRKCA (BioGRID) [PMID 11104762]; PRKCB (IntAct/BioGRID) [PMID 11104762, 35063084]; PRKCD (HPRD) [PMID 9771888]; PRKCE (BioGRID) [PMID 11104762]; PRKCG (BioGRID) [PMID 11104762]; PRKCI (BioGRID) [PMID 11104762]; PRKCSH (IntAct) [PMID 35063084]; PRKCZ (BioGRID) [PMID 11104762]; PRKN (IntAct/BioGRID) [PMID 14962978, 18248624, 31882005, 32814053]; PRKRA (IntAct/BioGRID) [PMID 26269332, 35063084]; PRMT1 (IntAct) [PMID 35063084]; PRMT5 (IntAct) [PMID 35063084]; PRNP (IntAct) [PMID 24028865, 35063084]; PRPF19 (IntAct) [PMID 26269332, 35063084]; PRPF31 (IntAct) [PMID 35063084]; PRPF4 (IntAct) [PMID 26269332].
MAPT interacts with PRPF8 (IntAct) [PMID 26269332]; PRPH (IntAct) [PMID 35063084]; PRPS1 (IntAct) [PMID 35063084]; PRRC2C (IntAct) [PMID 26269332]; PRRT2 (IntAct) [PMID 35063084]; PRSS3 (IntAct) [PMID 35063084]; PRSS3P2 (IntAct) [PMID 35063084]; PRXL2A (IntAct) [PMID 35063084]; PSAT1 (IntAct) [PMID 35063084]; PSEN1 (BioGRID/HPRD) [PMID 9689133]; PSIP1 (IntAct) [PMID 35063084]; PSMA1 (IntAct) [PMID 26269332, 35063084]; PSMA2 (IntAct) [PMID 26269332, 35063084]; PSMA3 (IntAct) [PMID 35063084]; PSMA4 (IntAct) [PMID 35063084]; PSMA5 (IntAct) [PMID 35063084]; PSMA6 (IntAct) [PMID 35063084]; PSMA7 (IntAct) [PMID 26269332, 35063084]; PSMB1 (IntAct) [PMID 35063084]; PSMB2 (IntAct) [PMID 26269332, 35063084]; PSMB3 (IntAct) [PMID 35063084]; PSMB4 (IntAct) [PMID 35063084]; PSMB5 (IntAct/BioGRID) [PMID 26269332, 35063084]; PSMB6 (IntAct) [PMID 35063084]; PSMB7 (IntAct/BioGRID) [PMID 26269332, 35063084, 36634849].